Coffin-Siris syndrome 7
Caenorhabditis elegans, Alliance of Genome Resources disease annotations

A Coffin-Siris syndrome characterized by global developmental delay with mild to moderate intellectual disability, speech impairment, behavioral abnormalities, poor overall growth, coarse facial features, and hypoplastic fifth toenails that has material basis in heterozygous mutation in the DPF2 gene on chromosome 11q13.1.

Identifier: DOID:0112369
Synonyms: CSS7
Parent terms: is a Coffin-Siris syndrome
Evidence codes: IEA electronic annotation

Associated genes (1):
- dpff-1 (Zinc finger protein dpff-1): implicated via orthology, IEA based on DPF2 (Hsa)
